Organism: Caenorhabditis elegans
Source: Alliance of Genome Resources curated wild-type expression

Genes expressed here (9):
- unc-7 (Innexin;Innexin unc-7): (Nematoda Life Stage, in situ reporter) PMID:19621339
- inx-5 (Innexin-5): (Nematoda Life Stage, in situ reporter) PMID:19621339
- dpy-31 (Zinc metalloproteinase dpy-31): (Nematoda Life Stage, in situ reporter) PMID:20109220
- ets-4 (Transcription factor ets-4): (Nematoda Life Stage, in situ reporter) PMID:11175356
- inx-12 (Innexin-12): (Nematoda Life Stage, in situ reporter) PMID:19621339
- ptr-10 (SSD domain-containing protein): (Nematoda Life Stage, in situ reporter) PMID:18508862
- itx-1 (InTestinal NeureXin-like): (Nematoda Life Stage, in situ reporter) PMID:21055481
- inx-13 (Innexin): (Nematoda Life Stage, in situ reporter) PMID:19621339
- pdfr-1 (Calcitonin receptor-like protein 1): (Nematoda Life Stage, in situ reporter) PMID:23143519

Structure: OLLsoR
Lateral outer labial socket
Identifier: WBbt:0004440
Parent terms: is a OL socket cell; part of anterior ganglion (post); part of OL lateral right sensillum
